GeneRIF Biological Term Annotations
Organism: Homo sapiens
Source: Harmonizome
Statements describing functions of genes distilled from biomedical publications

## p0044
Genes: EMP1, HLA-A, IL1B, TNF

## popx1
Genes: PPM1E, PPM1F

## pyogenic
Genes: CRP, IKBKG, IRAK4, MTOR, MYD88, PROX1

## acromelic
Genes: TGFB1, ZSWIM6

## urofacial
Genes: HPSE2, LRIG2

## st18
suppression of tumorigenicity 18, zinc finger.  (NCBI Entrez Gene Database, 9705)
Genes: IL1A, IL6, PCMTD1, ST18, TNF

## pruning
Genes: APP, CAMK2B, CASP3, MTOR, PLS3, TNFRSF21

## matrilin
Genes: DCX, MATN4

## accreta
Genes: ANGPT2, INSL4, MIR34A, RXFP1, TEK

## aversion
Genes: SLC25A13, SLC6A4

## rin
Genes: RIT2, SLC6A3

## p291s
Genes: GCK, HNF1A

## s536
Genes: IRAK1, RELA

## otulin
Genes: OTULIN, RNF31

## f21
Genes: CXCL8, CXCR2

## c23
Genes: CYP24A1, GJB2, NUCLEOLIN, XPO1

## mir15107
Genes: GRN, MIR107, MIR15A

## ensheathing
Genes: FGF2, GAS6, GFAP, GNRH1, HIF1A

## legg
Genes: SELE, SELP

## atlantoaxial
Genes: MTHFR, CAVIN1

## follitropin
Genes: AMH, CGA, FSHB, FSHR, LHCGR

## pernicious
Genes: CBLIF, HMOX1

## phonological
Genes: ANKK1, ATP2C2, BDNF, CMIP, DRD2

## trichoepithelioma
Genes: CYLD, FAP, GLI1, KRT15, NGFR, PHLDA1

## epha
Genes: CHN2, EFNA1, EFNA3, EPHA1, EPHA2, SSH1

## podophyllotoxin
An organic heterotetracyclic compound that has a furonaphthodioxole skeleton bearing a 3,4,5-trimethoxyphenyl substituent. It is found in the roots and rhizomes of Podophyllum species and is used for the topical treatment of genital warts. (Chemical Entities of Biological Interest Ontology, CHEBI_50305)
Genes: CREB1, PRKACB

## merin
Genes: AXL, MERTK, TYRO3

## preleukemic
Genes: ETV6, GFI1, LMO2, NRAS, RUNX1, RUNX1T1

## spondylometaphyseal
Genes: GPX4, PCYT1A

## e107a
Genes: CRYAB, CRYGD

